Gene set: WM793B
Species: Homo sapiens
Database: Harmonizome dataset Sanger Dependency Map Cancer Cell Line Proteomics
Description: cell line derived from Melanoma Metastasis (Cell Model Passports, SIDM00973)
Link: https://cellmodelpassports.sanger.ac.uk/passports/SIDM00973
Set type: cell line
Association: gene-cell line associations by differential expression of genes across cell lines
Measurement: protein expression by mass spectrometry

Higher abundance (99):
- RPS23 (ribosomal protein S23)
- RAB3D (RAB3D, member RAS oncogene family)
- CXorf38 (chromosome X open reading frame 38)
- TPM1 (tropomyosin 1)
- PNMA1 (PNMA family member 1)
- ZYX (zyxin)
- RXRB (retinoid X receptor beta)
- RPL30 (ribosomal protein L30)
- RGS22 (regulator of G protein signaling 22)
- SCRN1 (secernin 1)
- RPS7 (ribosomal protein S7)
- TAF5 (TATA-box binding protein associated factor 5)
- KMT2D (lysine methyltransferase 2D)
- APC2 (APC regulator of Wnt signaling pathway 2)
- ACTBL2 (actin beta like 2)
- GBP1 (guanylate binding protein 1)
- TTC3 (tetratricopeptide repeat domain 3)
- SMTN (smoothelin)
- AFAP1 (actin filament associated protein 1)
- TUBB4A (tubulin beta 4A class IVa)
- GSN (gelsolin)
- PURB (purine rich element binding protein B)
- PABPC1L (poly(A) binding protein cytoplasmic 1 like)
- THBS2 (thrombospondin 2)
- TPM2 (tropomyosin 2)
- RPL9 (ribosomal protein L9)
- DBNL (drebrin like)
- CIZ1 (CDKN1A interacting zinc finger protein 1)
- DDX56 (DEAD-box helicase 56)
- COQ8B (coenzyme Q8B)
- TAF8 (TATA-box binding protein associated factor 8)
- NDFIP1 (Nedd4 family interacting protein 1)
- SND1 (staphylococcal nuclease and tudor domain containing 1)
- SF3B4 (splicing factor 3b subunit 4)
- CKAP2L (cytoskeleton associated protein 2L)
- PYGB (glycogen phosphorylase B)
- SYNM (synemin)
- CRYBG1 (crystallin beta-gamma domain containing 1)
- CADM4 (cell adhesion molecule 4)
- YKT6 (YKT6 vesicular SNARE protein)
- PYGM (glycogen phosphorylase, muscle associated)
- TTYH3 (tweety family member 3)
- STK10 (serine/threonine kinase 10)
- NEUROD1 (neuronal differentiation 1)
- ROCK2 (Rho associated coiled-coil containing protein kinase 2)
- CNP (2',3'-cyclic nucleotide 3' phosphodiesterase)
- POLR3A (RNA polymerase III subunit A)
- MAD1L1 (mitotic arrest deficient 1 like 1)
- ITGA4 (integrin subunit alpha 4)
- UBE2C (ubiquitin conjugating enzyme E2 C)
- DCTN5 (dynactin subunit 5)
- TOE1 (target of EGR1, exonuclease)
- UTRN (utrophin)
- WDR37 (WD repeat domain 37)
- PEA15 (proliferation and apoptosis adaptor protein 15)
- PPP1R18 (protein phosphatase 1 regulatory subunit 18)
- SNX9 (sorting nexin 9)
- SLC29A2 (solute carrier family 29 member 2)
- SUPT7L (SPT7 like, STAGA complex subunit gamma)
- BRD8 (bromodomain containing 8)
- TACC3 (transforming acidic coiled-coil containing protein 3)
- AKAP12 (A-kinase anchoring protein 12)
- PTPN12 (protein tyrosine phosphatase non-receptor type 12)
- POLR2C (RNA polymerase II subunit C)
- CBX3 (chromobox 3)
- NGFR (nerve growth factor receptor)
- NFATC2 (nuclear factor of activated T cells 2)
- OFD1 (OFD1 centriole and centriolar satellite protein)
- QKI (QKI, KH domain containing RNA binding)
- CRCP (CGRP receptor component)
- CCDC126 (coiled-coil domain containing 126)
- CSRP2 (cysteine and glycine rich protein 2)
- CTHRC1 (collagen triple helix repeat containing 1)
- QRSL1 (glutaminyl-tRNA amidotransferase subunit QRSL1)
- PDLIM5 (PDZ and LIM domain 5)
- NUDCD3 (NudC domain containing 3)
- UPP1 (uridine phosphorylase 1)
- IGSF3 (immunoglobulin superfamily member 3)
- SERPINE2 (serpin family E member 2)
- RPS26 (ribosomal protein S26)
- MSTO1 (misato mitochondrial distribution and morphology regulator 1)
- FKBP9 (FKBP prolyl isomerase 9)
- SPC25 (SPC25 component of NDC80 kinetochore complex)
- RPL31 (ribosomal protein L31)
- ABCF2 (ATP binding cassette subfamily F member 2)
- ZSWIM8 (zinc finger SWIM-type containing 8)
- ALDH1A3 (aldehyde dehydrogenase 1 family member A3)
- CALD1 (caldesmon 1)
- SPRY4 (sprouty RTK signaling antagonist 4)
- NES (nestin)
- RND3 (Rho family GTPase 3)
- SLN (sarcolipin)
- NCK2 (NCK adaptor protein 2)
- GULP1 (GULP PTB domain containing engulfment adaptor 1)
- EIF1 (eukaryotic translation initiation factor 1)
- ARHGAP12 (Rho GTPase activating protein 12)
- FMN1 (formin 1)
- FSCN1 (fascin actin-bundling protein 1)
- ANLN (anillin, actin binding protein)

Lower abundance (96):
- AKR1E2 (aldo-keto reductase family 1 member E2)
- CCNB2 (cyclin B2)
- F11R (F11 receptor)
- APP (amyloid beta precursor protein)
- HMGN4 (high mobility group nucleosomal binding domain 4)
- ZHX2 (zinc fingers and homeoboxes 2)
- HNRNPA1 (heterogeneous nuclear ribonucleoprotein A1)
- KAT7 (lysine acetyltransferase 7)
- C1orf226 (chromosome 1 open reading frame 226)
- SRPK1 (SRSF protein kinase 1)
- SPAG7 (sperm associated antigen 7)
- CISD1 (CDGSH iron sulfur domain 1)
- TADA1 (transcriptional adaptor 1)
- KIAA0319L (KIAA0319 like)
- TPD52L1 (TPD52 like 1)
- ENDOG (endonuclease G)
- PRKCI (protein kinase C iota)
- SPRYD7 (SPRY domain containing 7)
- GPSM1 (G protein signaling modulator 1)
- ZNF512 (zinc finger protein 512)
- YES1 (YES proto-oncogene 1, Src family tyrosine kinase)
- DPH5 (diphthamide biosynthesis 5)
- RPP30 (ribonuclease P/MRP subunit p30)
- SSX8P (SSX family member 8, pseudogene)
- GPD1L (glycerol-3-phosphate dehydrogenase 1 like)
- ABCC1 (ATP binding cassette subfamily C member 1 (ABCC1 blood group))
- LOC100129636
- GRIPAP1 (GRIP1 associated protein 1)
- LINC00428 (long independently transcribed non-coding RNA 428)
- VPS18 (VPS18 core subunit of CORVET and HOPS complexes)
- BEX4 (brain expressed X-linked 4)
- CSTF3 (cleavage stimulation factor subunit 3)
- CD276 (CD276 molecule)
- ZNF22 (zinc finger protein 22)
- RAB11FIP1 (RAB11 family interacting protein 1)
- RACGAP1 (Rac GTPase activating protein 1)
- KEAP1 (kelch like ECH associated protein 1)
- CDK9 (cyclin dependent kinase 9)
- MESTP1 (mesoderm specific transcript pseudogene 1)
- DDX23 (DEAD-box helicase 23)
- TICRR (TOPBP1 interacting checkpoint and replication regulator)
- FARP2 (FERM, ARH/RhoGEF and pleckstrin domain protein 2)
- EHMT1 (euchromatic histone lysine methyltransferase 1)
- ZNF106 (zinc finger protein 106)
- NDC1 (NDC1 transmembrane nucleoporin)
- GSDMD (gasdermin D)
- PFKFB3 (6-phosphofructo-2-kinase/fructose-2,6-biphosphatase 3)
- SAP30 (Sin3A associated protein 30)
- FASTKD5 (FASTK mitochondrial RNA regulator 5)
- TGM3 (transglutaminase 3)
- NIPBL (NIPBL cohesin loading factor)
- MPHOSPH8 (M-phase phosphoprotein 8)
- STXBP5 (syntaxin binding protein 5)
- NLN (neurolysin)
- CNNM3 (cyclin and CBS domain divalent metal cation transport mediator 3)
- MED18 (mediator complex subunit 18)
- TSC22D2 (TSC22 domain family member 2)
- FLOT2 (flotillin 2)
- ADD2 (adducin 2)
- PBRM1 (polybromo 1)
- FAM162A (family with sequence similarity 162 member A)
- C2CD5 (C2 calcium dependent domain containing 5)
- EHMT2 (euchromatic histone lysine methyltransferase 2)
- B4GAT1 (beta-1,4-glucuronyltransferase 1)
- C19orf25 (chromosome 19 open reading frame 25)
- AGPAT5 (1-acylglycerol-3-phosphate O-acyltransferase 5)
- CCDC90B (coiled-coil domain containing 90B)
- ACTR6 (actin related protein 6)
- LOC105376171
- BIRC5 (baculoviral IAP repeat containing 5)
- USP36 (ubiquitin specific peptidase 36)
- ZNF280C (zinc finger protein 280C)
- PIEZO1 (piezo type mechanosensitive ion channel component 1 (Er blood group))
- PDXP (pyridoxal phosphatase)
- NDE1 (nudE neurodevelopment protein 1)
- DNAJC1 (DnaJ heat shock protein family (Hsp40) member C1)
- RBMX2 (RNA binding motif protein X-linked 2)
- STXBP6 (syntaxin binding protein 6)
- VAMP3 (vesicle associated membrane protein 3)
- PALM (paralemmin)
- POLA1 (DNA polymerase alpha 1, catalytic subunit)
- PPHLN1 (periphilin 1)
- PRR3 (proline rich 3)
- STAT6 (signal transducer and activator of transcription 6)
- SCAMP2 (secretory carrier membrane protein 2)
- RPP25L (ribonuclease P/MRP subunit p25 like)
- FTSJ1 (FtsJ RNA 2'-O-methyltransferase 1)
- SIRT6 (sirtuin 6)
- FLOT1 (flotillin 1)
- RP2 (RP2 activator of ARL3 GTPase)
- RTN3 (reticulon 3)
- DCAF7 (DDB1 and CUL4 associated factor 7)
- DPAGT1 (dolichyl-phosphate N-acetylglucosaminephosphotransferase 1)
- THOC7 (THO complex subunit 7)
- WWC1 (WW and C2 domain containing 1)
- LOC105373961
